PMC6374412-41598 2018 37898 MOESM3 ESM.xlsx-Supplementary Table S2 IR Vs IC-gene Name INSR
Homo sapiens, Enrichr library Rummagene kinases

Study: PMC6374412
Set type: gene sets mined from supplementary tables of open-access papers
Resource: https://rummagene.com/

Genes (1587):
SASS6, ADCK5, FANCM, CALCOCO1, MORN2, NRTN, NKX2-3, TAGLN, KMT2E, BARD1, CCDC181, HLTF, MZB1, BRMS1, SLC35A1, NME1-NME2, PRPH, RAPGEF5, PLA2G12B, FAM219B, SOD1, HAND1, GGACT, DHX58, WRNIP1,
NUP62, TMED1, B4GALT5, C2CD3, ZNF652, DEPDC7, ABRACL, PLA2G12A, MMP12, CD274, TSEN34, CBR4, S1PR1, ST8SIA4, STBD1, INSIG1, PARP10, WDR89, PRR11, ANXA8L1, SDR16C5, TAF2, UBC, IMPA2, KCNN4,
PDZK1P1, PRMT2, PRELID2, ORC3, CSRP2, PYM1, COL4A1, ZDHHC23, NME3, LACTB, FABP6, UNC45A, URAD, PAG1, HDAC9, APOC3, GLTPD2, PPP6R2, MTX2, TENT5B, LAMP3, ALDH1B1, EHF, TMEM61, TSLIG3C,
GUCD1, CD1D, LRIF1, TYRO3, EMSY, HEXD, ACADS, ETS1, SLC67A2, SERTAD1, NLE1, DCP2, INTS9, ZNF22, SLC66A3, PHF6, UQCR10, BICRAL, ADGRA2, SFN, CDK5RAP1, SPHKAP, RHOQ, GGH, UBE2I,
FCHSD2, AKAP11, ACSF3, HDAC1, NDUFB3, USF2, TOX3, NDUFA13, OGFRL1, TOE1, DOHH, TCP11L1, ABI3, ENTPD8, TTLL5, CDCA7, PYGO1, HPS6, CSGALNACT2, NDRG4, KIFC2, MLLT10, TLE4, STX4, TMTC3,
HSD17B6, ACAD9, ECHS1, FEN1, TREX1, MIB2, DSG1, PRRC2C, ASF1B, NDUFC2, HIF1A, PYGM, IL6R, SPINK1, SUSD1, UBR1, MFSD6L, SNRPA, FDXR, SLC25A25, KAT6A, RALGPS2, ADARB2, MRRF, SLC12A9,
NDUFC2-KCTD14, CPXM2, GORASP2, PARP8, RBMS2, XAF1, PIK3AP1, NKIRAS2, LCN15, CYSLTR1, SPATA6, SPNS2, NCK2, NPR1, DKK3, L2HGDH, MYBL2, ECM1, GPKOW, MANSC4, CDCA4, MLX, SLC35F5, SP2, WASF3,
TTC3, SFI1, MAN1B1, TSPAN33, SUMF1, HOXD4, TSPAN2, CTCF, MYPOP, NR2F6, LCAT, CELF1, TOB1, WAC, FBXO3, SENP1, TM4SF1, SELENOK, PTGS2, SLC39A1, ENPP2, MGAT2, SLC2A2, CES3, SLC25A34,
B3GALT2, OSGEP, RBM48, FKBP2, MYCT1, VTA1, IFIT1B, CNTN1, PGRMC1, PEX11G, FAM222B, B4GALT6, ARID2, TIMM8A, P3H3, TENT2, ANO5, ZNF740, TAF3, MOB1A, NFKBIZ, SCAPER, RNF185, GBP5, KCNMB1,
HAUS7, POLR3K, DYNLL2, RASL12, TEPSIN, CSF2RB, NAGLU, CHORDC1, FLYWCH2, MBD1, INHBA, SELPLG, SLC30A10, SMIM8, DNAI3, SGO2, EGR3, MALT1, MT-ND1, B2M, BNIP5, IL27RA, PIGU, ANTXR1, DYNLRB1,
NDUFB4, FCSK, NAT2, TTK, CD63, FOXN3, PEX16, ABTB1, RHOT1, C3AR1, TMA7B, CTDSP2, GREM1, DDRGK1, MSRB2, USP7, RPS23, CISD2, SOWAHD, ZNF800, TSPAN12, SLC16A3, PEMT, CARF, ENGASE,
CHRNA9, CPEB4, MRPL40, PTGES, ATP1A2, PLK1, HELZ, LYRM2, BRI3BP, RPL13, BTBD2, RASSF7, KLHL23, KLHL14, DDX12P, KAT2B, RNASEH2B, PSIP1, MMP13, TAB1, KCNQ5, LIMS2, SLC6A14, IKBKG, CYP2J2,
KIAA0753, ATG5, ODF2L, TIPIN, S100A14, FMO3, UBE2W, ADPGK, NHERF4, CCDC51, PTMA, PRDX4, UGT2A3, ESCO2, CASP6, TRMT5, SMARCAD1, FBXW5, SFT2D3, PDCD6IP, DES, PANK2, STOML2, TCF4, CYB561A3,
BCL2L11, SPAST, PDGFA, CMKLR1, MARF1, PDLIM3, CD84, S1PR2, CCDC107, GTF2H5, SF3B4, SCFD1, GLCCI1, CAMKV, SEMA3B, ITIH4, PCDHGB5, CDC42EP4, ARPIN, PDE6D, NADK2, TXNDC12, TMEM204, NAA10, DMBT1,
LUC7L, HIVEP2, AHI1, MRPL17, NAAA, SRSF9, LRRC19, FBH1, KCTD20, TAMALIN, NOP14, GNAI2, ERAP1, BCL2L2, PITHD1, DPH5, PSMD4, MAN2C1, PDCD5, CISD3, EP400, SLC28A2, ZNF280C, RPL34, ALG12,
LTN1, RIPK4, RCC1L, NAGS, RCCD1, CXCL9, AEN, HYPK, UBA5, CCDC34, ERCC6, RHPN1, IGF2BP2, SEC11A, TRIM6, EXOSC10, RAD23A, ADPRS, ATXN7L3B, IGBP1, CENPH, GRHL3, ENTPD5, PABIR1, MED25,
PFKFB3, DNPEP, GATA2, PPP1R3B, PMM1, MACIR, PSMB8, FLNC, F2, ULK3, ACSF2, IFNLR1, NFKBID, NDUFB5, NDUFA5, MBD2, SCNN1A, PFDN6, TBC1D5, EML4, LYZ, RNF44, ITGB2, SDHAF1, PSMB6,
MAP2, TMED8, CD44, SS18, TMEM205, RBP2, EFR3A, RUNX1, TMEM154, ELK4, NPL, MTCH2, RPS19BP1, PCMT1, MBD3, RNF111, TALDO1, GPR65, FAS, ABHD17A, TST, SAMM50, CCL22, SAP130, COX7A1,
FAM167B, SLC25A23, TEX10, GNA13, VMP1, ARF5, YEATS2, IGFBP4, RBL1, BZW2, KANSL1L, HYKK, PPP1R10, ZSCAN30, CYB5A, DDX11, KYAT1, RPL36A, FOSL1, LRAT, CGN, PTPRH, LRPAP1, DEPDC1B, ACACB,
MPHOSPH8, CLEC14A, ACADSB, AMN, CD109, TRDMT1, CHCHD10, MMP11, EIF2B2, DECR2, PKDCC, DPT, SIX4, MSL2, DUSP6, ZDHHC7, PTBP3, TAPT1, GPA33, HACL2, ANKIB1, FOXP1, SMIM7, GPR15, PLPP6,
ZC3H14, FAM76B, DIAPH2, CDKN2AIP, USP6NL, ETFB, FAM174C, NOB1, ERICH1, EMC10, ANXA5, RAD18, ABCC5, LY9, GHITM, MTMR11, GGTLC3, LEMD2, TSTD1, ANGEL2, ZFP30, SKA2, GP2, SLC25A38, SNRPB,
SEMA3G, TRPC4, TSPO, LCOR, LYPD6, CLDN5, BST1, GUCA2A, FN3KRP, GUF1, IMP3, CTSC, MRPL14, AGFG1, TRADD, APCDD1, C1QTNF7, SFR1, FAM171B, ARHGDIB, COL5A3, BCL2L14, IRAK3, MED11, RAPH1,
PRSS23, ALDH7A1, SPOCK3, NDUFB2, LNPK, NOS2, ESRRA, ADAM33, MAPK4, NCOA6, SFTPD, ARPC4, BORCS6, CUL4B, CLDN23, MAPK8, LBP, MS4A2, GEN1, AMZ2, FOXP2, TXNRD3, CBLB, CUX1, MPPE1,
EXOSC9, MAPKAPK5, ACSS1, SLAIN2, GSDMC, MRTO4, MAVS, SLC38A10, RPP25L, SP4, TMEM9, MBNL2, CRYZ, TCF7L2, MRPS33, DGAT1, SPCS3, ISG15, ARRB2, MPLKIP, RPS12, ZGPAT, DDIAS, CCNI, NFIB,
MAGED2, LFNG, BHLHE40, AGR2, CYP2W1, GRK4, EXOSC2, HAPLN1, NT5C, COX6A2, MT-ND2, POU2AF1, NDUFAF5, PLEKHF1, PPP1R14B, CCDC25, CLEC3B, DUSP19, B4GAT1, INO80D, COQ5, CCNT2, CNN1, SPA17, CAPZB,
HCFC1, TRIB1, GALC, RC3H1, LRP3, SDK1, OSBPL9, KANK3, PIK3R1, SERPINB5, CACFD1, LIPA, FBXL4, CLDN4, PECR, TMEM80, USF3, SUOX, SOAT1, PPP1R9B, NASP, UQCRQ, NDUFC1, SNF8, GATAD2B,
MFSD12, RNF7, BET1, PRR15, RGL2, CREB1, UBA7, P2RY13, CLGN, FCF1, SLX9, HIVEP1, CAPNS1, MYO1E, BMP1, PKIA, SLC10A5, GMPPB, POU2F1, SLC15A2, DKK2, RAB24, LAPTM4A, VCAN, CYFIP2,
CRACR2B, USP37, VPREB3, NELFE, PRKCZ, TNFAIP8, UTP18, WHR1, NUDT14, MED1, TRAF4, GFOD2, GNAI3, METRNL, CKM, ACP6, NCKAP5, PHPT1, PNKP, CD180, GPT, ALDH6A1, BRAF, MTERF2, ANKRD10,
EDNRA, MED8, PSMA5, UBE2G1, CLEC7A, EPB41L3, CHMP1A, SPCS2, PAPOLG, MPDU1, SMAD2, NAT9, IKZF3, CNR2, RBPJ, MIDN, EREG, BID, BRD7, MANEA, LETM1, USH1C, DSTN, CYRIB, GDI1,
CCBE1, GADD45G, H2AC19, HYAL2, NME2, H2AC4, C8G, SPP1, H2AZ1, ELMO3, KIAA0040, RRP7A, MTFP1, FGD6, SCAF4, ALDH9A1, HMGCL, HINT1, PLP2, B3GAT3, ZDHHC15, PCGF5, PLEKHA1, MRM1, HNF1B,
ACO1, DIMT1, USP25, IKZF2, GATA3, COMMD4, CCNB3, HLA-DMA, SLC25A4, RPL22, GIMAP1, CHST15, STYX, RPL22L1, MRPS34, NXF1, RASA2, KAT7, COL8A1, TRIP6, SH3GLB1, MTBP, TKFC, MAPRE2, SWI5,
KLHDC8B, SKP2, PSD, HOOK2, ENPP3, FANCE, CD68, ITM2C, ARL14, TERF2, SH3BGR, PSME3, ITPKA, GGTLC1, TET2, IFIT1, CIB2, GLG1, UROD, WDR74, SCNM1, ZBP1, PRKCQ, RNF4, MTHFR,
B3GALT4, NFAT5, ZC3H13, MASTL, VAMP8, SACK1B, AHCYL2, BLOC1S4, GPR174, CREB3, VWA1, TRA2A, HOPX, MSN, LAMTOR4, KLHDC4, DEK, REL, TAF11, HSPH1, B3GALT6, MRPS15, MT-ND3, FKBP11, FPGS,
PCK2, EXOSC6, CR1L, STRAP, MSRB3, SLITRK6, UBE2L5, NIBAN2, GLOD4, SLC25A3, PGLYRP2, FOS, DNTTIP2, NTNG1, SMNDC1, OBSL1, REP15, PLGRKT, ASXL2, SNAPC1, CNPY3, GPC1, VPS9D1, LIPG, RRP1B,
LNPEP, TMEM87A, SMLR1, NME2P1, RTRAF, PHC3, RPL35A, PSMC6, VMAC, ZC3H12C, TMEM128, RPL39, STUB1, TUT4, ARPC5L, DEFB1, H1-3, TRAT1, ABCA1, NDUFS7, PTGES2, MAP1LC3B, IBA57, ATP5MC3, OSTF1,
HEXA, SUMF2, WNT9A, LSM5, WNT5A, KGD4, IGFALS, MSH4, ERP29, RRAD, ABCB8, RWDD3, BCL11A, RPS17, ATF7IP2, SGSM3, AMPD3, PRADC1, ANKRD17, GDPD3, ABHD17B, ZNF32, RABEPK, ATP5MC1, RCSD1,
CCDC127, FCMR, TLR9, HSF2BP, TMEM219, LRRC8B, PGM5, SLC25A44, GPR52, SURF4, TSPYL1, SFTA2, PFKFB4, H2BC5, SEC61G, LGALS1, BPNT2, GPX3, MOGAT2, NPAT, NYAP1, SNX10, COMMD1, PTP4A2, PHTF2,
CRELD2, STAT1, SDF2L1, ERGIC1, IL11RA, TMEM160, KATNAL1, FST, ENO2, SMUG1, CHD2, DPY30, FABP1, MED13, UBTD1, RPL23, FOXN2, DCLRE1B, CYRIA, SCARA5, CHMP2A, ACYP1, SERPINE1, KCNC3, GZMA,
PSMB4, DUOXA2, PLEKHG6, PROCR, PPP1R15A, PTAR1, SDSL, DGKQ, DACT3, INPP5D, PLD3, ADPRH, SMIM19, KHK, YDJC, GPSM3, PI16, REPS1, SNTB1, ZC3H6, JOSD2, CCL25, HES6, LTB, RANBP9,
NAT1, ASL, ZNF316, TMEM208, ATF7IP, GLUD1, CRELD1, IVD, RNASE4, CLDN10, YWHAG, TPM1, EAF2, IGSF23, KCNJ2, ISOC2, CSF3R, AIF1, SYNGR1, ATP6V0C, ARHGAP21, TP53, COL7A1, GPR183, RABGGTB,
TOR3A, PARPBP, CCR2, RNF135, CMIP, MLEC, MRPL54, GINS3, ETNK2, RFESD, SLC35A3, ITGA8, PICK1, MCL1, CDK13, CCDC85B, CCL17, NUBP2, PLAC8, CX3CR1, TPPP3, ALDH16A1, ATG16L2, NUDT4, TARBP2,
HNRNPM, KIF23, GAMT, GLUD2, SKA1, FBLN5, RAPGEF4, SNTA1, GCNT3, TMEM42, FXYD3, GALNT11, GALNT7, TBCA, ZMYND8, SORD, TOMM6, EIPR1, RAD51D, SYNE3, NOP10, COX5A, TMEM98, PAX5, EML3,
PLPP2, AGPAT5, COL5A1, ITM2A, SH3KBP1, CARD14, GGTLC2, TSPAN6, PNPO, ZP3, UBP1, SKA3, FAM168A, KMO, ALDH18A1, ZNF276, MORF4L2, KRT15, P2RY14, CYP4V2, ENO3, MPC2, RSAD2, PLD1, NCBP3,
TOMM7, MYO7A, WDR76, STOML1, CREB3L2, RNF19A, ECD, BEX1, USP8, HDC, CDC5L, SGO1, ZCCHC3, GASK1A, ADH5, S100PBP, SLC30A4, ORMDL1, FUBP1, CKAP2L, MPV17L2, NDUFA1, GGT1, PTH1R, TRPM7,
PRELP, ID1, KAT6B, OR51E1, SYNE4, SLC25A29, RSRP1, BACH2, CD86, FBXO11, SMIM11, LDHD, MPG, GPAT4, PARM1, NIN, ARL15, CYP1A1, DYNLL1, DMPK, SDS, RHOD, RPF2, MTMR1, FCER1G,
RBBP6, KLHL2, AP1S1, ST3GAL1, COL14A1, LAPTM5, MRPL50, KDM1B, GCSAM, CRTC2, SLC36A4, BRD4, RBP1, SOAT2, NPAS2, ATOX1, MATK, SLC15A1, MRPL28, CPT1B, PRDX5, RPRD2, RBM25, CYSLTR2, SEC24B,
SMTN, RMI2, TRAF3IP2, P2RY12, MCAM, GOLT1A, APBB3, AMT, DUSP10, PASK, STAU2, BUD23, RNF180, SAMD3, PEG3, TRIM21, MRPS26, ANXA6, GLS, SLAMF6, CD247, AP1G1, UBXN6, ZMYM4, GKAP1,
PTPN18, TMEM131, ZNF213, HHEX, FIZ1, CNOT11, ACADL, ZBTB47, ACOT8, METTL25B, NOAZFP, MICOS13, RHBDD3, RASD1, MPHOSPH9, IL4R, UBE2L3, HYI, TSPAN9, MAGEH1, EGFL7, IL1A, ZNF280B, FAM174A, CHST9,
ANTKMT, PPM1A, POLDIP3, MAFB, MGMT, GSDMD, E2F8, SLC35F2, CTU1, CREB3L4, KLHDC2, HOGA1, CCR7, CPSF3, EVA1A, EIF2A, ARFIP2, EPB41, TADA2A, SSX2IP, CDC14A, POLR2E, TSPAN13, TPM2, RDX,
GALK1, FIS1, CD93, TARS3, POPDC2, RFK, PNMA1, PBLD, POLE2, ZNF280D, BLVRA, CKAP4, CNOT6L, KRIT1, PHF14, NDUFS5, PAX6, TNFRSF11A, LTO1, REX1BD, TM4SF4, EZH2, RNASE6, PPP1R12C, LIX1,
PTPRJ, SMARCA1, PHOSPHO2, PRUNE2, ZBTB2, THBS3, KCNK5, NR1H4, PFDN5, FLT1, PTS, MECR, TRAPPC5, OBI1, GPS2, POLR2K, FAM131C, DDX11L8, MRPL44, DENND10, CREBZF, CYB561, CAVIN3, BEX2, DVL1P1,
EMILIN1, DECR1, ABCC2, SMPDL3A, ARHGAP25, GGT3P, RND3, MADD, IGBP1C, DENND4A, ADIPOR2, LMO3, POLD2, SLC16A1, SLC25A53, PRRG1, STYK1, MYL9, SLC1A1, NSMCE3, IGSF10, IFI35, SLC39A6, KIF1C, ORC4,
ACY1, TIMCC, ZNF274, KLHL3, PSMG4, NTPCR, HVCN1, EDN3, ANXA8, GPATCH1, SNRPA1, GABARAPL2, TEN1, GMIP, ALOX15, GNG11, SYNRG, AS3MT, CEP295, H2BC13, ZNF827, MAP1LC3B2, NME1, SUMO3, C5AR1,
BOLA1, ACAD8, MESP1, H2AC8, BBLN, DPEP1, DENND10P1, TRIAP1, FAM181B, EMC6, SLC4A8, TECR, SOX9, CHCHD1, ACE2, APOA4, AIDA, PLA1A, WSCD1, F5, SARNP, SELENOS, TMEM141, SFRP1, MLLT3,
CHCHD2, BORCS8-MEF2B, CRHBP, ALCAM, ATXN2, AOC3, NIT2, OLR1, TIE1, JTB, QSER1, SNRPE, PEX6, ANGPTL4, TPCN2, NT5C3A, PCBD1, REG3G, RPS21, CHCHD2P9, RSPRY1, CDK5RAP3, PTPA, XCR1, ISCA2,
TIMM22, COMTD1, SLC27A1, ZEB2, MSH3, ACTC1, AKAP5, ETFA, CD5L, PIK3IP1, PSTK, EIF4E3, SLC10A7, KLC4, PITPNB, PEBP1, SKIC8, AQP3, MKNK2, STK3, COMMD9, ARPC2, PSMC2, TSPAN17, DIPK1B,
BRCA1, RARRES2, GNB5, SF1, ELOA, TMEM254, MIGA2, P3H4, RASAL2, GRPR, CD151, GATAD2A, CBL, MFRP, KDELR2, CD59, PRAP1, MRPL16, TRAPPC2L, GPRIN3, MRPL20, ACTG2, ENTPD1, PSMG3, SDHA,
HNRNPH2, BLOC1S2, ETV6, SCRN2, GLYCTK, RHOU, ITGB8, FADS3, BCO2, ROMO1, PPARGC1A, DVL1, AFF2, SCO1, SLC16A5, PCDHGA12, TIMM44, MEF2B, CHMP4C, TRIM15, PBX3, TMEM82, SPRED2, EGR2, TMEM134,
AP1S2, CDH16, B4GALNT2, MBNL3, PPP1R16A, ADAM19, SUB1, ALDH2, HRH4, SP1, MAEA, PPRC1, FGF19, MSRB1, PLCB2, TSLIG3B, XPR1, LHFPL6, GIMD1, SYNM, SLC30A7, NELFB, UBE2G2, ABHD14A, TELO2,
ACSL3, ANP32B, NDC1, RHOA, RENBP, H2AC18, CHID1, CCDC102A, SLC28A1, ISG20, LSM6, RBM38, LCP2, TADA3, HPSE, NDUFS6, MEF2C, CHRDL1, GALE, ZNF260, FBXO44, IFT43, SMARCD3, PCCB, ATP5MGL,
TMOD3, RASGRP1, COL6A5, ELF1, PPARA, COX16, HNRNPA2B1, PDS5A, LAMTOR2, LMNA, TMEM86B, TSR2, HSPB8, PATL1, PLCL1, KRTCAP3, MCRIP2, RRP7BP, GMPR, CR1, AAGAB, RSL1D1, SRSF4, LRRC8C, C1QTNF5,
VPS72, SSH3, NTAN1, PIP4K2A, PCBD2, RABEP2, RABGEF1, COX6C, MEX3D, ACTN2, PKD2, PNP, COPS5, NOXA1, ATP5MG, DHDH, HEXIM2, GATD1, RETNLB, PDZK1, APBB1, CEP85L, PCDHGB4, TRAF2, PMVK,
PNPLA6, TMEM109, UBL5, GGT2P, GSTK1, ATP6AP2, VDAC2, NAF1, VILL, ATP6V1H, CSF2RA, ZNF24, UBE2B, KIF18A, UBE2C, SAC3D1, SAT2, MT-ND4, WIPF1, THAP1, ATP5F1D, PRRC2A, RSL24D1, ACOX3, TMA7,
IGFBP6, COA6, RBBP5, NEBL, COL4A6, GPR19, ATAD2, CFD, TSPYL6, NTHL1, MS4A1, RAB7A
